GO term: ripoptosome assembly
Species: Homo sapiens
Database: Gene Ontology annotations
Description: The aggregation, arrangement and bonding together of a set of components to form a ripoptosome, a protein complex whose formation can induce an extrinsic apoptotic signaling pathway or a necroptotic signaling pathway. The composition of this protein complex may depend on several factors including nature of the signal, cell type and more.
Identifier: GO:0097343
Parent terms: is a protein-containing complex assembly
Child terms with annotated genes: ripoptosome assembly involved in necroptotic process (2)
Aspect: biological process
Evidence codes: IMP mutant phenotype

Genes annotated directly (1):
- RIPK1 (receptor interacting serine/threonine kinase 1): involved in, IMP PMID:21737330

Further genes annotated to more specific terms (1):
RIPK3
